Organism: Mus musculus
Source: TFLink, small-scale evidence

Targets (4):
- Arx (aristaless related homeobox): inferred by curator [TRRUST]; PMID 29087512, 18778483
- Hes1 (hes family bHLH transcription factor 1): inferred by curator [TRRUST]; PMID 29087512, 18778483
- Nkx2-2 (NK2 homeobox 2): inferred by curator [TRRUST]; PMID 29087512, 18778483
- Nkx6-1 (NK6 homeobox 1): inferred by curator [TRRUST]; PMID 29087512, 18778483

Transcription factor: Tle2 (transducin-like enhancer of split 2)
